Organism: Homo sapiens
Source: Orphanet rare diseases and associated genes

Associated genes (1):
- JAG1 (jagged canonical Notch ligand 1): role in the phenotype, PMID:21934706

Disease: Alagille syndrome due to 20p12 microdeletion
Identifier: ORPHA:261600
Parent terms: is a Alagille syndrome; is a Partial deletion of the short arm of chromosome 20 syndrome
